microRNA set: MAN2B1
Species: Homo sapiens
Database: miEAA, miRTarBase mature

microRNAs (1):
hsa-miR-30a-5p
